Organism: Homo sapiens
Source: Orphanet rare diseases and associated genes

Associated genes (1):
- PQBP1 (polyglutamine binding protein 1): disease-causing germline mutation(s)

Disease: X-linked intellectual disability, Golabi-Ito-Hall type
An X-linked intellectual disability syndrome (XLMR) characterized by intellectual deficiency, microcephaly and short stature. It belongs to the group of disorders collectively referred to as Renpenning syndrome.
Identifier: ORPHA:93947
Parent terms: is a Renpenning syndrome
